Relations of Homo sapiens RILPL2 in curated interaction databases, through Pathway Commons

RILPL2 interacts with CAND1 (IntAct/BioGRID) [PMID 21145461]; FRAT2 (BioGRID) [PMID 33961781]; HEXD (IntAct/BioGRID) [PMID 16169070]; MOV10 (BioGRID) [PMID 22658674]; RAB10 (IntAct) [PMID 29125462, 32017888]; RAB12 (IntAct) [PMID 29125462]; RAB8A (IntAct) [PMID 29125462, 32017888]; TUBB3 (BioGRID) [PMID 16169070]; TUBB4A (IntAct) [PMID 16169070]; WHAMMP3 (BioGRID) [PMID 33961781].